# ABalapaapa

Organism: Caenorhabditis elegans
Source: WormBase anatomy annotations

embryonic cell

Genes expressed here (5):
- egl-18 (Putative transcription factor egl-18): WBPaper00004833 | enriched, WBPaper00061340
- elt-6 (Transcription factor elt-6): WBPaper00004833
- hcp-3 (Histone H3-like centromeric protein hcp-3): uncertain, WBPaper00005281
- nhr-2 (Nuclear hormone receptor family member nhr-2): uncertain, WBPaper00002779
- sup-37 (C2H2-type domain-containing protein): WBPaper00040986

Genes expressed here: enriched, WBPaper00061340 (299):
acl-14, adah-1, anoh-2, apb-3, aph-2, arrd-2, asp-4, attf-2, atz-1, B0034.1, B0513.4, bath-38, bath-4, ben-1, C06E8.5, C08B11.9, C08F1.10, C08F1.6, C09G4.4, C10G8.3, C17E7.12, C23H4.6, C24H12.1, C24H12.2, C29F7.3,
C29F9.12, C33E10.1, C35D10.6, C40A11.2, C40A11.3, C40A11.4, C40A11.6, C41H7.2, C43D7.8, C44B7.11, C46C11.4, C50F4.6, C54G4.4, cank-26, ced-8, ceh-32, ceh-8, ces-1, cest-7, cfap-20, chaf-1, cids-2, citk-1, cki-1, cks-1,
clec-266, clec-29, cmt-1, col-44, col-63, crim-1, ctf-18, cutl-20, cyb-1, cyk-4, dcr-1, dhc-4, EEED8.15, egl-1, egl-46, eor-1, erh-2, F07E5.12, F10D2.10, F13B6.1, F15A4.2, F19B10.1, F20C5.5, F21D5.9, F22D3.5,
F23B12.4, F26F12.3, F28F9.2, F31B12.4, F32D1.3, F32E10.5, F36G3.2, F38C2.7, F45F2.11, F47G3.3, F53G2.1, F55C9.15, F56A8.4, F57G12.1, F59E12.15, fbxb-10, fbxb-100, fbxb-15, fbxb-37, fbxb-66, fbxb-77, fbxb-78, fbxb-88, fbxb-96, fhip-1,
fitm-2, flcn-1, frm-4, fsn-1, fubl-4, gcna-1, gem-1, gem-4, gtnt-4, H14E04.2, haf-6, hcp-4, hil-2, hil-3, hil-7, his-2, his-24, his-4, his-57, his-68, his-8, hlh-16, hlh-34, hmg-1.1, hmg-1.2,
hmg-11, hrg-10, hrpa-1, htz-1, ina-1, ins-2, ins-3, ints-3, K02B12.2, K05F6.4, K08E4.2, K09E9.3, K12H6.7, kbp-2, kbp-3, klp-19, kmo-2, knl-2, kvs-2, lat-1, lelo-3, lem-3, lgc-42, lido-10, lido-11,
lido-12, lido-3, lido-7, lido-8, lido-9, lin-5, lin-54, lron-11, mab-20, mab-21, madd-2, madf-11, mdf-2, mdss-1, mdt-20, mek-2, memi-3, mes-4, mix-1, ndc-80, ngn-1, nhr-59, nmtn-1, noca-1, npp-26,
npp-4, nrde-1, ntl-9, nuc-1, pad-2, pak-2, pcmd-1, pif-1, pigt-1, pis-1, pop-1, pph-6, pstk-1, pxd-1, R04A9.7, R04E5.9, R07D5.2, R11E3.2, R13A5.15, R151.8, R166.3, rei-1, ric-8, rig-6, rsa-2,
rsf-1, sas-7, sdz-14, sdz-18, sdz-5, sel-2, sft-1, sir-2.1, skpo-1, skr-21, slcr-46.3, sld-2, sld-5, smg-5, smgl-2, smrn-1, smu-2, spe-42, spe-9, spig-12, sptf-1, sre-45, srsx-32, srt-63, ssp-34,
swsn-1, swsn-7, swsn-9, sys-1, T02E9.5, T02E9.6, T04F8.9, T05A7.3, T05B11.7, T05F1.4, T09B4.5, T10E9.14, T16A1.10, T22B7.4, T25B9.8, T25E12.6, T28A11.22, T28B8.1, taf-5, tag-296, thk-1, tmed-13, toe-2, tpxl-1, trpp-12,
trt-1, ugt-50, unc-33, unc-39, unc-75, unk-1, ver-3, vps-8, W04A8.1, W04A8.4, W05F2.3, W10D9.1, wars-1, wdr-37, xpo-2, Y11D7A.19, Y17D7C.1, Y17D7C.6, Y17G9B.11, Y17G9B.2, Y17G9B.8, Y37E11AL.2, Y41D4A.3, Y43B11AL.1, Y45G5AM.5,
Y45G5AM.7, Y46G5A.8, Y47G6A.31, Y49A10A.2, Y49F6C.2, Y50D7A.10, Y51A2A.16, Y51H4A.1, Y51H7C.15, Y58A7A.5, Y64G10A.7, Y69A2AR.28, Y71F9AL.6, Y71F9AL.7, Y82E9BR.1, Y82E9BR.17, Y94H6A.3, zag-1, ZC21.10, ZC395.5, zfp-2, ZK1127.12, ZK287.1, ZK858.5

Identifier: WBbt:0005981
Parent terms: is a embryonic cell
